Immature oligodendrocyte, Hypothalamus
Mus musculus, CellMarker 2.0

Papers: Giotto: a toolbox for integrative analysis and visualization of spatial expression data. Genome biology 2021 (PMID 33685491)
Tissue: Hypothalamus
Condition: normal

Marker genes (1):
- Pdgfra (platelet derived growth factor receptor, alpha polypeptide): experiment (PMID 33685491)
